Set: Epilepsy female restricted with mental retardation
Species: Homo sapiens
Database: Enrichr library Rare Diseases AutoRIF Gene Lists
Set type: genes associated with a disease
Resource: https://amp.pharm.mssm.edu/geneshot/

Genes (45):
- AASS (aminoadipate-semialdehyde synthase)
- ALDH7A1 (aldehyde dehydrogenase 7 family member A1)
- ARHGEF1 (Rho guanine nucleotide exchange factor 1)
- ARHGEF4 (Rho guanine nucleotide exchange factor 4)
- ARX (aristaless related homeobox)
- ATR (ATR checkpoint kinase)
- BAIAP3 (BAI1 associated protein 3)
- CA1 (carbonic anhydrase 1)
- FAM168B (family with sequence similarity 168 member B)
- FMR1 (fragile X messenger ribonucleoprotein 1)
- FOS (Fos proto-oncogene, AP-1 transcription factor subunit)
- GABRG2 (gamma-aminobutyric acid type A receptor subunit gamma2)
- GAMT (guanidinoacetate N-methyltransferase)
- GPI (glucose-6-phosphate isomerase)
- GPR148 (G protein-coupled receptor 148)
- GRM5 (glutamate metabotropic receptor 5)
- HBA1 (hemoglobin subunit alpha 1)
- HBA2 (hemoglobin subunit alpha 2)
- INS (insulin)
- KCNJ11 (potassium inwardly rectifying channel subfamily J member 11)
- KCNQ2 (potassium voltage-gated channel subfamily Q member 2)
- LOX (lysyl oxidase)
- MAL (mal, T cell differentiation protein (MAL blood group))
- MECP2 (methyl-CpG binding protein 2)
- NAV1 (neuron navigator 1)
- NDP (norrin cystine knot growth factor NDP)
- PCDH19 (protocadherin 19)
- PIGA (phosphatidylinositol glycan anchor biosynthesis class A)
- PKD1 (polycystin 1, transient receptor potential channel interacting)
- PKD2 (polycystin 2, transient receptor potential cation channel)
- PLEKHB2 (pleckstrin homology domain containing B2)
- POMC (proopiomelanocortin)
- RHO (rhodopsin)
- SCN1A (sodium voltage-gated channel alpha subunit 1)
- SCN1B (sodium voltage-gated channel beta subunit 1)
- SMC1A (structural maintenance of chromosomes 1A)
- SRPX2 (sushi repeat containing protein X-linked 2)
- SYTL4 (synaptotagmin like 4)
- TBC1D24 (TBC1 domain family member 24)
- TES (testin LIM domain protein)
- TNMD (tenomodulin)
- TSC2 (TSC complex subunit 2)
- TSPAN6 (tetraspanin 6)
- TSPAN7 (tetraspanin 7)
- ZEB2 (zinc finger E-box binding homeobox 2)
